Set: proteolysis involved in protein catabolic process
Species: Homo sapiens
Database: Harmonizome dataset GO Biological Process Annotations 2025
Link: http://amigo.geneontology.org/amigo/term/GO:0051603
Set type: biological process
Association: gene-biological process associations from curated gene annotations
Measurement: association by literature curation

Genes (81):
- PMAIP1 (phorbol-12-myristate-13-acetate-induced protein 1)
- CTSO (cathepsin O)
- PSMA8 (proteasome 20S subunit alpha 8)
- CTSK (cathepsin K)
- PSMB1 (proteasome 20S subunit beta 1)
- ADAMTS7 (ADAM metallopeptidase with thrombospondin type 1 motif 7)
- CTSL (cathepsin L)
- PSMA6 (proteasome 20S subunit alpha 6)
- UBE2W (ubiquitin conjugating enzyme E2 W)
- UBC (ubiquitin C)
- SOCS6 (suppressor of cytokine signaling 6)
- OMA1 (OMA1 zinc metallopeptidase)
- NR1D1 (nuclear receptor subfamily 1 group D member 1)
- CTSH (cathepsin H)
- ATXN3 (ataxin 3)
- CTSS (cathepsin S)
- STUB1 (STIP1 homology and U-box containing protein 1)
- ZYG11B (zyg-11 family member B, cell cycle regulator)
- IRGQ (immunity related GTPase Q)
- ZER1 (zyg-11 related cell cycle regulator)
- SAYSD1 (SAYSVFN motif domain containing 1)
- RNF123 (ring finger protein 123)
- VCP (valosin containing protein)
- PDCD6IP (programmed cell death 6 interacting protein)
- PRPF19 (pre-mRNA processing factor 19)
- ATE1 (arginyltransferase 1)
- DTX4 (deltex E3 ubiquitin ligase 4)
- GLMN (glomulin)
- RNF41 (ring finger protein 41)
- CAPN2 (calpain 2)
- CASP8 (caspase 8)
- RSPRY1 (ring finger and SPRY domain containing 1)
- ZSWIM8 (zinc finger SWIM-type containing 8)
- HDAC6 (histone deacetylase 6)
- VPS4B (vacuolar protein sorting 4 homolog B)
- HM13 (histocompatibility minor 13)
- DDI1 (DDI proteasomal shuttling factor 1)
- ADAMTS12 (ADAM metallopeptidase with thrombospondin type 1 motif 12)
- ANKZF1 (ankyrin repeat and zinc finger peptidyl tRNA hydrolase 1)
- LONP1 (lon peptidase 1, mitochondrial)
- RPS27A (ribosomal protein S27a)
- EDEM2 (ER degradation enhancing alpha-mannosidase like protein 2)
- MARCHF6 (membrane associated ring-CH-type finger 6)
- NEDD8 (NEDD8 ubiquitin like modifier)
- VPS4A (vacuolar protein sorting 4 homolog A)
- CTSV (cathepsin V)
- LGMN (legumain)
- CTSC (cathepsin C)
- CLPX (caseinolytic mitochondrial matrix peptidase chaperone subunit X)
- MAN1B1 (mannosidase alpha class 1B member 1)
- DDB1 (damage specific DNA binding protein 1)
- UBA52 (ubiquitin A-52 residue ribosomal protein fusion product 1)
- RHBDD1 (rhomboid domain containing 1)
- ISG15 (ISG15 ubiquitin like modifier)
- GZMB (granzyme B)
- EDEM3 (ER degradation enhancing alpha-mannosidase like protein 3)
- MALT1 (MALT1 paracaspase)
- CTSW (cathepsin W)
- PRKN (parkin RBR E3 ubiquitin protein ligase)
- BAG6 (BAG cochaperone 6)
- CHMP4B (charged multivesicular body protein 4B)
- TRIM21 (tripartite motif containing 21)
- CLPP (caseinolytic mitochondrial matrix peptidase proteolytic subunit)
- GZMA (granzyme A)
- PEX12 (peroxisomal biogenesis factor 12)
- CTSB (cathepsin B)
- FBXO44 (F-box protein 44)
- CTSZ (cathepsin Z)
- CUL4B (cullin 4B)
- CHMP4C (charged multivesicular body protein 4C)
- EDEM1 (ER degradation enhancing alpha-mannosidase like protein 1)
- FBXL17 (F-box and leucine rich repeat protein 17)
- FAU (FAU ubiquitin like and ribosomal protein S30 fusion)
- ATXN3L (ataxin 3 like)
- CTSF (cathepsin F)
- MDM2 (MDM2 proto-oncogene)
- IDE (insulin degrading enzyme)
- DDI2 (DDI proteasomal shuttling factor 2)
- YME1L1 (YME1 like 1 ATPase)
- UBB (ubiquitin B)
- PEX10 (peroxisomal biogenesis factor 10)
